microRNA set: CELF1
Species: Homo sapiens
Database: miEAA, miRTarBase mature

microRNAs (207):
hsa-miR-4496, hsa-miR-6837-3p, hsa-miR-3189-3p, hsa-miR-21-3p, hsa-miR-6794-5p, hsa-miR-4711-3p, hsa-miR-1301-3p, hsa-miR-1915-3p, hsa-miR-548bb-3p, hsa-miR-548q, hsa-miR-6774-5p, hsa-miR-2277-3p, hsa-miR-8084, hsa-miR-6509-5p, hsa-miR-6848-3p, hsa-miR-6756-3p, hsa-miR-6849-3p, hsa-miR-6751-3p, hsa-miR-875-3p, hsa-miR-6823-3p, hsa-miR-2114-3p, hsa-miR-635, hsa-miR-4723-5p, hsa-miR-4763-3p, hsa-miR-6837-5p,
hsa-miR-4791, hsa-miR-3180-5p, hsa-miR-27a-3p, hsa-miR-1199-5p, hsa-miR-4446-3p, hsa-miR-3127-3p, hsa-miR-548z, hsa-miR-4736, hsa-miR-6778-3p, hsa-miR-6858-3p, hsa-miR-4768-5p, hsa-miR-3187-5p, hsa-miR-5787, hsa-miR-4500, hsa-miR-5011-3p, hsa-miR-138-5p, hsa-miR-7111-5p, hsa-miR-541-5p, hsa-miR-200c-3p, hsa-miR-3150b-3p, hsa-miR-3912-5p, hsa-miR-4773, hsa-miR-3925-5p, hsa-miR-3689a-5p, hsa-miR-3922-3p,
hsa-miR-6877-3p, hsa-miR-6847-3p, hsa-miR-6889-3p, hsa-let-7f-5p, hsa-let-7b-5p, hsa-miR-6515-3p, hsa-miR-4432, hsa-miR-3677-5p, hsa-miR-330-3p, hsa-miR-6825-5p, hsa-miR-4720-3p, hsa-miR-5698, hsa-miR-1183, hsa-miR-765, hsa-miR-3689e, hsa-miR-4310, hsa-miR-30e-5p, hsa-miR-200b-3p, hsa-miR-519c-3p, hsa-miR-6843-3p, hsa-miR-6809-3p, hsa-miR-6784-3p, hsa-miR-208b-3p, hsa-miR-6754-3p, hsa-miR-30a-5p,
hsa-miR-202-3p, hsa-miR-7854-3p, hsa-miR-657, hsa-miR-3646, hsa-miR-6757-3p, hsa-miR-3652, hsa-miR-5008-3p, hsa-miR-18a-3p, hsa-miR-8087, hsa-miR-183-5p, hsa-miR-6819-3p, hsa-miR-7157-3p, hsa-miR-208a-3p, hsa-miR-4458, hsa-miR-6833-3p, hsa-miR-6737-3p, hsa-miR-185-5p, hsa-miR-4308, hsa-miR-6722-3p, hsa-miR-4716-5p, hsa-miR-3689b-5p, hsa-miR-612, hsa-miR-3064-3p, hsa-miR-6721-5p, hsa-miR-1285-3p,
hsa-miR-7113-3p, hsa-miR-6764-5p, hsa-miR-6511b-3p, hsa-miR-6859-5p, hsa-miR-30d-5p, hsa-miR-6791-5p, hsa-miR-3611, hsa-miR-6860, hsa-miR-4644, hsa-miR-515-5p, hsa-miR-4753-3p, hsa-miR-4279, hsa-miR-3916, hsa-miR-1207-5p, hsa-miR-519a-3p, hsa-miR-3125, hsa-miR-4727-5p, hsa-miR-30b-5p, hsa-miR-3176, hsa-miR-4430, hsa-miR-4716-3p, hsa-miR-4675, hsa-miR-877-5p, hsa-miR-1236-3p, hsa-miR-412-3p,
hsa-miR-570-3p, hsa-miR-3919, hsa-miR-4685-5p, hsa-let-7c-5p, hsa-miR-3689f, hsa-let-7i-5p, hsa-miR-6798-5p, hsa-miR-525-5p, hsa-miR-6780a-3p, hsa-miR-23a-3p, hsa-miR-3201, hsa-miR-1252-3p, hsa-miR-499a-5p, hsa-miR-2355-3p, hsa-miR-3613-3p, hsa-let-7a-5p, hsa-miR-23c, hsa-miR-495-5p, hsa-miR-6501-5p, hsa-miR-6817-5p, hsa-miR-7157-5p, hsa-miR-4715-3p, hsa-miR-23b-3p, hsa-miR-4646-3p, hsa-miR-130a-5p,
hsa-miR-4306, hsa-miR-4505, hsa-miR-3688-5p, hsa-miR-7109-5p, hsa-miR-520a-5p, hsa-miR-5011-5p, hsa-miR-6511a-3p, hsa-miR-548ac, hsa-miR-493-3p, hsa-miR-200a-3p, hsa-miR-27b-3p, hsa-miR-548d-3p, hsa-miR-429, hsa-miR-513a-5p, hsa-miR-6734-3p, hsa-let-7d-3p, hsa-miR-1537-5p, hsa-miR-6842-3p, hsa-miR-4303, hsa-miR-5189-5p, hsa-miR-4252, hsa-miR-519e-5p, hsa-miR-192-3p, hsa-miR-122b-3p, hsa-miR-519b-3p,
hsa-miR-6835-3p, hsa-miR-4769-3p, hsa-miR-4784, hsa-miR-4302, hsa-miR-331-5p, hsa-miR-7106-5p, hsa-miR-6870-5p, hsa-miR-1909-3p, hsa-miR-548h-3p, hsa-miR-6826-3p, hsa-miR-5587-5p, hsa-miR-98-5p, hsa-miR-6124, hsa-miR-4521, hsa-let-7d-5p, hsa-let-7e-5p, hsa-miR-3194-5p, hsa-miR-4319, hsa-miR-1229-3p, hsa-miR-30c-5p, hsa-miR-7162-3p, hsa-miR-4804-3p, hsa-miR-4292, hsa-miR-593-5p, hsa-miR-32-3p,
hsa-miR-4741, hsa-miR-141-3p, hsa-miR-4698, hsa-miR-4261, hsa-miR-6862-3p, hsa-let-7g-5p, hsa-miR-3662
